# fibrinogen binding (GO:0070051)

Organism: Mus musculus
Source: miEAA, GO Annotations indirect mature

microRNAs (11):
mmu-let-7b-5p, mmu-let-7e-5p, mmu-miR-148a-3p, mmu-miR-148b-3p, mmu-miR-152-3p, mmu-miR-1894-5p, mmu-miR-1960, mmu-miR-329-3p, mmu-miR-362-3p, mmu-miR-362-5p, mmu-miR-677-5p
